Organism: Homo sapiens
Source: miEAA, miRPathDB GO Biological process mature

microRNAs (10):
- hsa-let-7b-5p
- hsa-miR-145-5p
- hsa-miR-196a-5p
- hsa-miR-22-3p
- hsa-miR-299-5p
- hsa-miR-433-3p
- hsa-miR-4418
- hsa-miR-509-3-5p
- hsa-miR-509-5p
- hsa-miR-96-5p

microRNA set: intestinal epithelial cell maturation
